microRNA set: GO0021527 spinal cord association neuron differentiation
Species: Mus musculus
Database: miEAA, miRWalk GO mature

microRNAs (10):
- mmu-miR-124-3p
- mmu-miR-126a-3p
- mmu-miR-126a-5p
- mmu-miR-149-5p
- mmu-miR-15a-5p
- mmu-miR-16-5p
- mmu-miR-1a-3p
- mmu-miR-206-3p
- mmu-miR-30e-5p
- mmu-miR-486a-5p
